# IRF5 (interferon regulatory factor 5)

Organism: Homo sapiens
Source: ChEA3 tissue library, other lower GI
Content: genes co-expressed with the factor in samples of this tissue

Co-expressed genes (300):
SDCBP2, MVP, EZR, EPS8L2, PNPLA2, CHKB, ACBD4, SPINT1, ANXA11, ACADVL, SLC44A4, MAP3K11, ENTPD8, TCIRG1, MIGA2, BAIAP2L1, B3GNT8, TYMP, ULK3, ITGB4, PKP3, TRAF4, PSD4, MOGAT3, UBALD2,
GALE, HIP1R, ARHGEF16, CLDN7, STAT6, LLGL2, INF2, HTATIP2, BAIAP2L2, SLC27A4, ARHGAP27, HSH2D, TJP3, MST1R, PTPRCAP, STXBP2, C1orf210, DNM2, TTC7A, KRT19, TNIP1, CCDC88B, TMEM125, CLDN15, POR,
HOOK2, CLDN3, GPR35, EFNA1, TRPV1, BICDL2, HAGH, NADSYN1, CYTH1, IL17RC, FBXL6, AGPAT2, S100A14, GBA2, ANKRD9, PFKP, RIPK3, MLX, PTPN18, STAP2, SACK1E, LPIN3, FA2H, MPST, TMUB1,
PCDH1, HLA-E, ACADS, INAVA, PRSS8, TMEM82, PGAM5, DNAJC5, CLUH, LAD1, RASSF7, TMC4, JUP, TBC1D2, SLC52A1, ACO2, MICALL2, ASL, ELMO3, ALDH2, CDC42BPG, GAL3ST1, GGT1, IL6R, SIRT7,
ZBTB7B, ATP13A2, NGEF, SLC31A2, CASP16P, RPS6KA1, ARPC1B, GOLT1A, CYSTM1, MIR1199, PRKCD, AP1B1, CD7, PCYT2, ESRRA, GMIP, CC2D1A, PFKL, SLC51B, SELENOO, DAPK2, GUCA2B, AOC1, ARRDC2, CRYBG2,
PPP1R14D, TKFC, KIF12, TRPM4, UBA7, OSGIN1, CRYL1, PTPRH, HLA-A, CPT1B, PTPN6, PPP1R16A, CDC34, LRCH4, ACE, FAAH, FBXW5, TMEM184A, CYP4F12, ZNF335, RALGDS, SMPD3, MYO15B, AKR1B10, HTR1D,
ANO9, MPC2, CORO7, ATG4D, RAB17, PILRB, CYP27A1, NHERF4, NPIPB15, NADK, PITPNM1, DVL1, RER1, DENND1C, RETSAT, EFHD2, ACY3, GLRX, RAPGEFL1, DPP9, SPIRE2, ATG4B, AKR1C3, KCNK5, HAPLN4,
PGGHG, DHX16, INPP5J, GPT, MGAT4B, ZNF768, UNC93B1, TAOK3, CDK10, TRIM15, ZBTB42, MTATP6P2, SLC5A11, CARD10, GALM, VAMP8, PNPLA6, GSDMB, TST, RAB20, BDH1, SLC35B1, DIAPH1, SH2D3A, RGS14,
CRLF2, EHD4, NKG7, SLC15A1, ENTPD6, FRMD8, CNKSR1, IRF7, LRRC75B, TNFRSF14, TLDC2, FHIP1B, NAPRT, TMEM150B, EPS8L3, PHGR1, PLIN3, DQX1, F11R, GDPD2, TAGLN2, FAM193B, KIFC2, SECTM1, AQP7,
PRAP1, MS4A10, URGCP, DGKZ, C1orf115, CHMP1A, HECTD3, SLC12A7, ARL14, ABCG8, CLDN4, TM4SF4, TM4SF5, SMIM24, PRKCZ, KHK, ACP2, SLC67A1, SBNO2, CD6, RTKN, MKNK2, P2RY2, ABCG5, USP43,
TTC22, OVOL2, SERINC2, DGAT1, PTK6, SLC39A4, GGT6, TMC5, TAFAZZIN, NHSL3, TBX10, ACSS2, C1QTNF12, SIGIRR, ABCC3, TMEM253, RASAL3, CDHR2, TMEM140, SPINT2, ADAP1, VRK3, MYO1A, CCNDBP1, RNPEPL1,
HLA-DMA, WDR45B, TNFRSF25, ALS2CL, PPFIBP2, SMIM5, MATK, CHST5, DPEP1, MYL12B, SLC16A3, SPG7, ITGA3, CAPN13, CBR1, MT-CO3, APOBEC1, SDHB, SLC25A5, TMPRSS4, CREB3L3, CCDC120, DBNDD2, FBP1, KLF15
